Organism: Xenopus tropicalis
Source: Alliance of Genome Resources disease annotations
Evidence codes: IEA electronic annotation

Associated genes (1):
- rab5if (RAB5 interacting factor): implicated via orthology, IEA based on RAB5IF (Hsa)

Disease: craniofacial dysmorphism, skeletal anomalies, and impaired intellectual development syndrome 2
A craniofacial dysmorphism, skeletal anomalies, and mental retardation syndrome that is characterized by flat face, low-set ears, and cleft lip and palate, as well as costovertebral anomalies including bifid and fused ribs, vertebral segmentation defects, and scoliosis. Intellectual delay can be severe, with absent speech and that has material basis in homozygous mutation in the RAB5IF gene on chromosome 20q11.
Identifier: DOID:0081125
Synonyms: CFSMR2
Parent terms: is a craniofacial dysmorphism, skeletal anomalies, and mental retardation syndrome
